Gene list: Methane metabolism
Species: Saccharomyces cerevisiae
Database: YeastEnrichr library KEGG 2019
Set type: genes taking part in a curated pathway

Genes (25):
- ACS1 (acetate--CoA ligase 1)
- ACS2 (acetate--CoA ligase ACS2)
- AGX1 (alanine--glyoxylate transaminase)
- DAK1 (dihydroxyacetone kinase)
- DAK2 (dihydroxyacetone kinase)
- ENO1 (phosphopyruvate hydratase ENO1)
- ENO2 (phosphopyruvate hydratase ENO2)
- ERR1 (phosphopyruvate hydratase ERR1)
- ERR2 (phosphopyruvate hydratase ERR2)
- ERR3 (phosphopyruvate hydratase ERR3)
- FBA1 (fructose-bisphosphate aldolase FBA1)
- FBP1 (fructose 1,6-bisphosphate 1-phosphatase)
- FDH1 (formate dehydrogenase (NAD+))
- GPM1 (phosphoglycerate mutase GPM1)
- GPM2 (phosphoglycerate mutase family protein GPM2)
- GPM3 (phosphoglycerate mutase family protein GPM3)
- PFK1 (6-phosphofructokinase subunit alpha)
- PFK2 (6-phosphofructokinase subunit beta)
- SER1 (O-phospho-L-serine:2-oxoglutarate transaminase)
- SER2 (phosphoserine phosphatase)
- SER3 (phosphoglycerate dehydrogenase SER3)
- SER33 (phosphoglycerate dehydrogenase SER33)
- SFA1 (bifunctional alcohol dehydrogenase/S-(hydroxymethyl)glutathione dehydrogenase)
- SHM1 (glycine hydroxymethyltransferase SHM1)
- SHM2 (glycine hydroxymethyltransferase SHM2)
